HP_COMPENSATORY_HEAD_POSTURE
Homo sapiens, MSigDB 2026.2.Hs, Human Phenotype Ontology

Compensatory head posture. A compensatory head posture occurs when the head is deviated out of the normal primary straight head position in order to compensate for an ocular problem. []

Exact source: HP:0031705

Members (12):
CHN1, KIF21A, HRAS, AHR, PHOX2A, TUBA1A, SALL4, MAFB, COL25A1, TUBB3, HIVEP2, TUBB2B
